Phenotype: abnormal eye electrophysiology
Species: Mus musculus
Database: Mouse Genome Informatics, Mammalian Phenotype annotations of single-gene genotypes
Description: any functional anomaly of the eye as determined through electrophysiological recordings from single cells or summary recordings from multiple cells (e.g. electroretinogram)
Identifier: MP:0005551
Parent terms: is a abnormal eye physiology
Child terms with annotated genes: abnormal rod electrophysiology (120); abnormal cone electrophysiology (109); abnormal visual evoked potential (19)

Genes whose perturbation gives this phenotype (144):
- Pde6d (phosphodiesterase 6D, cGMP-specific, rod, delta): Pde6d<tm1.1Wbae>/Pde6d<tm1.1Wbae> PMID:17496142
- Atoh7 (atonal bHLH transcription factor 7): Atoh7<tm1Gla>/Atoh7<tm1Gla> PMID:15980246; Atoh7<tm1Gan>/Atoh7<tm1Gan> PMID:18321480
- Ctnna1 (catenin alpha 1): Ctnna1<Tvrm5>/Ctnna1<Tvrm5> PMID:26691986; Ctnna1<Tvrm5>/Ctnna1<+> PMID:26691986
- Naglu (alpha-N-acetylglucosaminidase (Sanfilippo disease IIIB)): Naglu<tm1Efn>/Naglu<tm1Efn> PMID:17712420
- Rd3 (retinal degeneration 3): Rd3<rd3>/Rd3<rd3> PMID:8486383
- Bbs2 (Bardet-Biedl syndrome 2): Bbs2<tm1Vcs>/Bbs2<tm1Vcs> PMID:15539463
- rd14: rd14/rd14
- Pcdh15 (protocadherin 15): Pcdh15<av-5J>/Pcdh15<av-5J> PMID:16799054; Pcdh15<av-Jfb>/Pcdh15<av-Jfb> PMID:16799054
- Pomgnt1 (protein O-linked mannose beta 1,2-N-acetylglucosaminyltransferase): Pomgnt1<Gt(OST179231)Lex>/Pomgnt1<Gt(OST179231)Lex> PMID:16458488
- Best1 (bestrophin 1): Best1<tm1Lmar>/Best1<tm1Lmar> PMID:16636205; Best1<tm1.1Amar>/Best1<tm1.1Amar> PMID:20053664; Best1<tm1.1Amar>/Best1<+> PMID:20053664
- Lamb2 (laminin, beta 2): Lamb2<tm1Jrs>/Lamb2<tm1Jrs> PMID:10531444
- Aipl1 (aryl hydrocarbon receptor-interacting protein-like 1): Aipl1<tm1Tili>/Aipl1<tm1Tili> PMID:15365173; Aipl1<tm1Visu>/Aipl1<tm1Visu> PMID:15365178
- Rgr (retinal G protein coupled receptor): Rgr<tm1Hkf>/Rgr<tm1Hkf> PMID:11431696
- rd26: rd26/rd26
- Gja10 (gap junction protein, alpha 10): Gja10<tm1Kwi>/Gja10<tm1Kwi> PMID:16820008; Gja10<tm1Kwi>/Gja10<+> PMID:16820008; Gja10<tm2(Hbegf/EGFP)Kwi>/Gja10<+> PMID:22855819
- Asrgl1 (asparaginase like 1): Asrgl1<em1Xjz>/Asrgl1<em1Xjz> PMID:35118070
- Cabp4 (calcium binding protein 4): Cabp4<tm1Kpal>/Cabp4<tm1Kpal> PMID:15452577
- Slc16a8 (solute carrier family 16 (monocarboxylic acid transporters), member 8): Slc16a8<tm1Njp>/Slc16a8<tm1Njp> PMID:18524945
- Clcn3 (chloride channel, voltage-sensitive 3): Clcn3<tm1Tjj>/Clcn3<tm1Tjj> PMID:11182090
- Rims2 (regulating synaptic membrane exocytosis 2): serg2/serg2
- Slc7a14 (solute carrier family 7 (cationic amino acid transporter, y+ system), member 14): Slc7a14<em1Jqu>/Slc7a14<em1Jqu> PMID:24670872
- mt-Nd6 (NADH dehydrogenase 6, mitochondrial): mt-Nd6<m3Dwa> PMID:23129651
- Fasl (Fas ligand): Fasl<gld>/Fasl<gld> PMID:15980239
- Epas1 (endothelial PAS domain protein 1): Epas1<tm1Yfk>/Epas1<tm1Yfk> PMID:12606578
- Elovl4 (ELOVL fatty acid elongase 4): Elovl4<tm1Rayy>/Elovl4<+> PMID:17003453
- Saxo6 (stabilizer of axonemal microtubules 6): Mdm1<m1J>/Mdm1<m1J> PMID:18805803
- Rims1 (regulating synaptic membrane exocytosis 1): serg1/serg1
- Gngt1 (guanine nucleotide binding protein (G protein), gamma transducing activity polypeptide 1): Gngt1<tm1Dgen>/Gngt1<tm1Dgen> PMID:18367617; Gngt1<tm1Ogk>/Gngt1<tm1Ogk> PMID:21632928; Gngt1<tm1Ogk>/Gngt1<+> PMID:21632928
- Cdhr1 (cadherin-related family member 1): Cdhr1<tm1Nat>/Cdhr1<tm1Nat> PMID:11738025
- Mirc35hg (microRNA cluster 35, host gene): Mirc35hg<Gt(D016D06)Wrst>/Mirc35hg<Gt(D016D06)Wrst> PMID:23341629
- Cabp1 (calcium binding protein 1): Cabp1<tm1Alee>/Cabp1<tm1Alee> PMID:27822497
- Cdh23 (cadherin related 23 (otocadherin)): Cdh23<v-2J>/Cdh23<v-2J> PMID:14609561; Cdh23<v>/Cdh23<v> PMID:14609561
- Sdk2 (sidekick cell adhesion molecule 2): Sdk2<tm1.1(cre/ERT2)Jrs>/Sdk2<tm1.1(cre/ERT2)Jrs> PMID:26287463
- Cacnb4 (calcium channel, voltage-dependent, beta 4 subunit): Cacnb4<lh>/Cacnb4<lh> PMID:16636205
- rd21: rd21/rd21
- Crx (cone-rod homeobox): Crx<tm1Clc>/Crx<tm1Clc> PMID:10581037; Crx<rd23>/Crx<rd23>
- Bmal1 (basic helix-loop-helix ARNT like 1): Bmal1<tm1Bra>/Bmal1<tm1Bra> PMID:17719549
- Cnga3 (cyclic nucleotide gated channel alpha 3): Cnga3<tm1Biel>/Cnga3<tm1Biel> PMID:10377453
- Gnat1 (G protein subunit alpha transducin 1): Gnat1<tm1Clma>/Gnat1<tm1Clma> PMID:18367617
- Lpcat1 (lysophosphatidylcholine acyltransferase 1): Lpcat1<rd11>/Lpcat1<rd11> PMID:20713727; Lpcat1<rd11-2J>/Lpcat1<rd11-2J> PMID:20713727
- Pde6c (phosphodiesterase 6C, cGMP specific, cone, alpha prime): Pde6c<cpfl1>/Pde6c<cpfl1> PMID:16723493
- Gnao1 (guanine nucleotide binding protein, alpha O): Gnao1<tm1Adhi>/Gnao1<tm1Adhi> PMID:12077185; Gnao1<tm2Lbi>/Gnao1<tm2Lbi> PMID:21220323
- Slc4a3 (solute carrier family 4 (anion exchanger), member 3): Slc4a3<tm1Ges>/Slc4a3<tm1Ges> PMID:17786210
- Alms1 (ALMS1, centrosome and basal body associated): Alms1<Gt(XH152)Byg>/Alms1<Gt(XH152)Byg> PMID:16000322
- Bbs4 (Bardet-Biedl syndrome 4): Bbs4<Gt1Nk>/Bbs4<Gt1Nk> PMID:16794820
- Gnb3 (guanine nucleotide binding protein (G protein), beta 3): Gnb3<tm1(KOMP)Vlcg>/Gnb3<tm1(KOMP)Vlcg> PMID:22895717
- Oat (ornithine aminotransferase): Oat<tm1Dva>/Oat<tm1Dva> PMID:10655512
- Rbp4 (retinol binding protein 4, plasma): Rbp4<tm1Gott>/Rbp4<tm1Gott> PMID:10469643
- Cc2d2a (coiled-coil and C2 domain containing 2A): Cc2d2a<tm1Asw>/Cc2d2a<tm1Asw> PMID:24947469
- Cacna2d4 (calcium channel, voltage-dependent, alpha 2/delta subunit 4): Cacna2d4<lob>/Cacna2d4<lob> PMID:11053310
- Pou4f2 (POU domain, class 4, transcription factor 2): Pou4f2<tm1Nat>/Pou4f2<tm1Nat> PMID:18321480
- Pfdn5 (prefoldin 5): Pfdn5<nmf5a>/Pfdn5<nmf5a> PMID:20956523
- Rpe65 (retinal pigment epithelium 65): Rpe65<rd12>/Rpe65<rd12>
- rd22: rd22/rd22
- Fscn2 (fascin actin-bundling protein 2): Fscn2<tm1Sykk>/Fscn2<tm1Sykk> PMID:16043865; Fscn2<tm1Sykk>/Fscn2<+> PMID:16043865; Fscn2<tm2Sykk>/Fscn2<tm2Sykk> PMID:16043865; 1 more
- Cplx4 (complexin 4): Cplx4<tm1Bros>/Cplx4<tm1Bros> PMID:19386896
- Nyx (nyctalopin): Nyx<nob>/Nyx<nob> PMID:9804152
- Cerkl (ceramide kinase-like): Cerkl<tm1.1Geno>/Cerkl<tm1.1Geno> PMID:22549043
- Sstr1 (somatostatin receptor 1): Sstr1<tm1Dric>/Sstr1<tm1Dric> PMID:15464758
- Glra1 (glycine receptor, alpha 1 subunit): Glra1<nmf11>/Glra1<nmf11>
- Tulp1 (TUB like protein 1): Tulp1<rd18>/Tulp1<rd18>
- Ndufs4 (NADH:ubiquinone oxidoreductase core subunit S4): Ndufs4<tm1.1Rpa>/Ndufs4<tm1.1Rpa> PMID:18396137
- Gja8 (gap junction protein, alpha 8): Gja8<tm1Rtm>/Gja8<tm1Rtm> PMID:11696604
- Barhl2 (BarH like homeobox 2): Barhl2<tm1Gan>/Barhl2<tm1Gan> PMID:19339595
- Rbp1 (retinol binding protein 1, cellular): Rbp1<tm1Ipc>/Rbp1<tm1Ipc> PMID:10487743
- Grm6 (glutamate receptor, metabotropic 6): Grm6<tm1Nak>/Grm6<tm1Nak> PMID:7889569; Grm6<nob4>/Grm6<nob4>; Grm6<tm1Nak>/Grm6<tm1Nak> PMID:22895717
- C3 (complement component 3): C3<tm1Crr>/C3<tm1Crr> PMID:15980239
- Clcn2 (chloride channel, voltage-sensitive 2): Clcn2<nmf240>/Clcn2<nmf240> PMID:20071672
- Rho (rhodopsin): Rho<Noerg1>/Rho<Noerg1>; Rho<Noerg1>/Rho<+>; Rho<R3>/Rho<+> PMID:19741247; 2 more
- Lepr (leptin receptor): Lepr<db>/Lepr<db> PMID:16043866
- Ctns (cystinosis, nephropathic): Ctns<tm1Antc>/Ctns<tm1Antc> PMID:12370309
- Mertk (MER proto-oncogene tyrosine kinase): Mertk<nmf12>/Mertk<nmf12> PMID:21436282
- Rom1 (rod outer segment membrane protein 1): Rom1<Rgsc1156>/Rom1<+> PMID:20300562; Rom1<Rgsc1156>/Rom1<Rgsc1156> PMID:20300562
- Cacna1f (calcium channel, voltage-dependent, alpha 1F subunit): Cacna1f<tm1Ntbh>/Y PMID:16155113; Cacna1f<tm1Ntbh>/Cacna1f<tm1Ntbh> PMID:16155113
- Drd1 (dopamine receptor D1): Drd1<tm1Jcd>/Drd1<tm1Jcd> PMID:22764243
- Scn8a (sodium channel, voltage-gated, type VIII, alpha): Scn8a<dmu>/Scn8a<dmu> PMID:15901786; Scn8a<med>/Scn8a<med> PMID:15901786; Scn8a<med-TgA4Bs>/Scn8a<med-TgA4Bs> PMID:16822974
- Grin3a (glutamate receptor ionotropic, NMDA3A): Grin3a<tm1Nnk>/Grin3a<tm1Nnk> PMID:14507892
- Rcvrn (recoverin): Rcvrn<tm1Clma>/Rcvrn<tm1Clma> PMID:15882641; Rcvrn<tm1Clma>/Rcvrn<tm1Clma> PMID:15173221
- Hdac2 (histone deacetylase 2): Hdac2<tm1Lex>/Hdac2<+> PMID:23696608
- Agtpbp1 (ATP/GTP binding protein 1): Agtpbp1<pcd>/Agtpbp1<pcd> PMID:21824473
- Aifm1 (apoptosis-inducing factor, mitochondrion-associated 1): Aifm1<Hq>/Aifm1<Hq> PMID:12353028; Aifm1<Hq>/Y PMID:12353028
- Dnajc5 (DnaJ heat shock protein family (Hsp40) member C5): Dnajc5<tm1Sud>/Dnajc5<tm1Sud> PMID:16477021
- Prph2 (peripherin 2): Prph2<Rd2>/Prph2<Rd2> PMID:6483282; Prph2<tm1Nmc>/Prph2<+> PMID:11978760
- Asic3 (acid-sensing ion channel 3): Asic3<tm1Pho>/Asic3<tm1Pho> PMID:19117938
- Dnase2b (deoxyribonuclease II beta): Dnase2b<tm1Osa>/Dnase2b<tm1Osa> PMID:12944971
- Opa1 (OPA1, mitochondrial dynamin like GTPase): Opa1<Q285X>/Opa1<+> PMID:21803037
- Rgs7 (regulator of G protein signaling 7): Rgs7<tm1Cjch>/Rgs7<tm1Cjch> PMID:22371490
- Slc1a7 (solute carrier family 1 (glutamate transporter), member 7): Slc1a7<em1Fmul>/Slc1a7<em1Fmul> PMID:34772693
- Ush2a (usherin): Ush2a<tm1Tili>/Ush2a<tm1Tili> PMID:17360538
- dde: dde/dde
- Prkcq (protein kinase C, theta): Prkcq<rpea1>/Prkcq<rpea1> PMID:26978024
- Ccnd1 (cyclin D1): Ccnd1<tm2(Ccnd2)Pisc>/Ccnd1<tm2(Ccnd2)Pisc> PMID:15657434; Ccnd1<tm1Wbg>/Ccnd1<tm1Wbg> PMID:15657434; Ccnd1<tm1Phin>/Ccnd1<tm1Phin> PMID:16413468; 2 more
- Erc2 (ELKS/RAB6-interacting/CAST family member 2): Erc2<tm1Toh>/Erc2<tm1Toh> PMID:22933801
- Cdkn1b (cyclin dependent kinase inhibitor 1B): Cdkn1b<tm1Kin>/Cdkn1b<tm1Kin> PMID:8646779
- Pde6b (phosphodiesterase 6B, cGMP, rod receptor, beta polypeptide): Pde6b<rd1-2J>/Pde6b<rd1-2J> PMID:17267005; Pde6b<rd10>/Pde6b<rd10> PMID:17213800; Pde6b<atrd1>/Pde6b<tm1Eye> PMID:23946405
- Sema4a (sema domain, immunoglobulin domain (Ig), transmembrane domain (TM) and short cytoplasmic domain, (semaphorin) 4A): Sema4a<Gt(OST393408)Lex>/Sema4a<Gt(OST393408)Lex> PMID:15277503
- Gucy2e (guanylate cyclase 2e): Gucy2e<tm1Gar>/Gucy2e<tm1Gar> PMID:10407028; Gucy2e<tm1Gar>/Gucy2e<tm1Gar> PMID:17255100
- Fzd4 (frizzled class receptor 4): Fzd4<tm1Nat>/Fzd4<tm1Nat> PMID:19837032
- Rp1 (retinitis pigmentosa 1 (human)): Rp1<tm2.1Eap>/Rp1<tm2.1Eap> PMID:22927954
- Bhlhe23 (basic helix-loop-helix family, member e23): Bhlhe23<tm1Dbra>/Bhlhe23<tm1Dbra> PMID:15363390; Bhlhe23<tm1Dbra>/Bhlhe23<+> PMID:15363390
- Fos (Fos proto-oncogene, AP-1 transcription factor subunit): Fos<tm1Pa>/Fos<tm1Pa> PMID:10711713
- Chrnb2 (cholinergic receptor nicotinic beta 2 subunit): Chrnb2<tm1Jpc>/Chrnb2<tm1Jpc> PMID:18757739; Chrnb2<tm1Mdb>/Chrnb2<tm1Mdb> PMID:18757739
- C1qtnf5 (C1q and tumor necrosis factor related protein 5): C1qtnf5<tm1.1Itl>/C1qtnf5<+> PMID:21349921
- Rdh12 (retinol dehydrogenase 12): Rdh12<tm1Kpal>/Rdh12<tm1Kpal> PMID:17032653
- Drd4 (dopamine receptor D4): Drd4<tm1Dkg>/Drd4<tm1Dkg> PMID:22764243
- Crhr1 (corticotropin releasing hormone receptor 1): Crhr1<tm1Wrst>/Crhr1<tm1Wrst> PMID:22886732
- Trpm1 (transient receptor potential cation channel, subfamily M, member 1): Trpm1<tm1Lex>/Trpm1<tm1Lex> PMID:19861548; Trpm1<tvrm27>/Trpm1<tvrm27> PMID:21052544; Trpm1<nob11>/Trpm1<nob11>
- Cplx3 (complexin 3): Cplx3<tm1Bros>/Cplx3<tm1Bros> PMID:19386896
- Pde6g (phosphodiesterase 6G, cGMP-specific, rod, gamma): Pde6g<tm1Goff>/Pde6g<tm1Goff> PMID:8638127
- Dmd (dystrophin, muscular dystrophy): Dmd<mdx-3Cv>/Y PMID:7843915; Dmd<mdx-2Cv>/Y PMID:10068512; Dmd<mdx-3Cv>/Y PMID:10068512; 1 more
- Rs1 (retinoschisis (X-linked, juvenile) 1 (human)): Rs1<tmgc1>/Rs1<tmgc1> PMID:16088326; Rs1<tm1Web>/Y PMID:11983912; Rs1<tm1Sie>/Y PMID:15326152; 5 more
- Apoe (apolipoprotein E): Apoe<tm1Unc>/Apoe<tm1Unc> PMID:11431458
- Rorb (RAR-related orphan receptor beta): Rorb<hstp>/Rorb<hstp>
- Unc119 (unc-119 lipid binding chaperone): Unc119<tm1Gina>/Unc119<tm1Gina> PMID:17174953
- Aqp4 (aquaporin 4): Aqp4<tm1Ask>/Aqp4<tm1Ask> PMID:11818406; Aqp4<tm1Ask>/Aqp4<tm1Ask> PMID:15557457
- Dscam (DS cell adhesion molecule): Dscam<del17>/Dscam<del17> PMID:19945391
- Sod1 (superoxide dismutase 1, soluble): Sod1<tm1Leb>/Sod1<tm1Leb> PMID:21421868
- Guca1b (guanylate cyclase activator 1B): Guca1a/Guca1b<tm1Jnc>/Guca1b<+> PMID:11493703
- Gnptab (N-acetylglucosamine-1-phosphate transferase, alpha and beta subunits): Gnptab<Gt(OST97730)Lex>/Gnptab<Gt(OST97730)Lex> PMID:17962477
- Cabp2 (calcium binding protein 2): Cabp2<tm1Fha>/Cabp2<tm1Fha> PMID:27822497
- Unc13b (unc-13 homolog B): Unc13b<tm2Bros>/Unc13b<tm2Bros> PMID:22674279
- Large1 (LARGE xylosyl- and glucuronyltransferase 1): Large1<vls>/Large1<vls> PMID:16111892; Large1<myd>/Large1<myd> PMID:16111892
- Guca1a (guanylate cyclase activator 1a (retina)): Guca1a/Guca1b<tm1Jnc>/Guca1a<+> PMID:11493703; Guca1a<tm1.1Hunt>/Guca1a<+> PMID:21464903; Guca1a<tm1.1Hunt>/Guca1a<tm1.1Hunt> PMID:21464903
- Plin2 (perilipin 2): Plin2<tm1Itl>/Plin2<tm1Itl> PMID:18606814
- Myo6 (myosin VI): Myo6<sv>/Myo6<sv> PMID:15978262
- Lrat (lecithin-retinol acyltransferase (phosphatidylcholine-retinol-O-acyltransferase)): Lrat<tm1.1Bok>/Lrat<tm1.1Bok> PMID:18055784
- Asic2 (acid-sensing ion channel 2): Asic2<tm1.1Lzd>/Asic2<tm1.1Lzd> PMID:14762118
- Rbp3 (retinol binding protein 3, interstitial): Rbp3<tm1Gil>/Rbp3<tm1Gil> PMID:9614228
- Krd (kidney and retinal defects): Krd/Krd<+> PMID:7835879
- Pitx2 (paired-like homeodomain transcription factor 2): Pitx2<egl1>/Pitx2<egl1>
- Vsx1 (visual system homeobox 1): Vsx1<tm1Mci>/Vsx1<tm1Mci> PMID:14745032; Vsx1<tm2Mci>/Vsx1<tm2Mci> PMID:14745032
- Ttpa (tocopherol (alpha) transfer protein): Ttpa<tm1Hsz>/Ttpa<tm1Hsz> PMID:11752462
- Rdh5 (retinol dehydrogenase 5): Rdh5<tm1Wsb>/Rdh5<tm1Wsb> PMID:11907141
- serg4: serg4/serg4
- Bmp4 (bone morphogenetic protein 4): Bmp4<tm1Blh>/Bmp4<+> PMID:11722794
- serg3: serg3/serg3
- Kcnj10 (potassium inwardly-rectifying channel, subfamily J, member 10): Kcnj10<tm1Lst>/Kcnj10<tm1Lst> PMID:10908613
- Bbs1 (Bardet-Biedl syndrome 1): Bbs1<tm1Vcs>/Bbs1<tm1Vcs> PMID:18032602
- Nr2e1 (nuclear receptor subfamily 2, group E, member 1): Nr2e1<frc>/Nr2e1<frc> PMID:11997145; Nr2e1<tm1Rtyu>/Nr2e1<tm1Rtyu> PMID:10706625; Nr2e1<frc>/Nr2e1<frc> PMID:22290436
- Ube3d (ubiquitin protein ligase E3D): Ube3d<em1Xxl>/Ube3d<+> PMID:25872646
- Gt(ROSA)26Sor (gene trap ROSA 26, Philippe Soriano): Gt(ROSA)26Sor<tm1(SRF/VP16)Antu>/Gt(ROSA)26Sor<+> PMID:21552476; Gt(ROSA)26Sor<tm1(SRF/VP16)Antu>/Gt(ROSA)26Sor<tm1(SRF/VP16)Antu> PMID:21552476
- biga1: biga1/biga1
- Pde6a (phosphodiesterase 6A, cGMP-specific, rod, alpha): Pde6a<nmf363>/Pde6a<nmf363> PMID:18849587
- Lama1 (laminin, alpha 1): Lama1<nmf223>/Lama1<nmf223> PMID:20048158

Further genes annotated to more specific terms (100):
Rpgr, Lca5, Spata7, Tshr, Plcb4, Egflam, Tenm2, Slc4a7, rd25, Gucy2f, Pex1, Elovl2, Cngb1, Mettl23, Lrit1, Optn, Syne2, Hapln2, Reep6, Bsg, Tlcd3b, Lrp5, Mirc40, Gnat2, Gabrr1,
Eml1, Otx2, Nxnl1, Atp8a2, Grk1, Ncam1, E2f1, Reln, Cdkl5, Fkrp, Rp1l1, Rtbdn, Impg2, nob10, conls, Whrn, Gpr179, Hcar1, Cpfl4, Usp45, Csf1, Cntnap1, cpfl6, Enkd1, Foxg1,
Ranbp2, Prpf3, Prickle3, Kcnb1, Chm, Nr2e3, Ntrk2, Olfm2, Grn, Gng13, Lrit3, Acta2, Nmnat1, Dab1, Cfap418, Mitf, Rp2, Stra6, Sv2b, Prom1, Bbs10, Tubgcp4, Tmem135, Rdh13, Cngb3,
Thrb, Rpgrip1, Mpp4, Adnp, Cpfl2, Dag1, Cldn11, Rgs9, Adgrv1, cpfl7, Irx6, Opn1sw, Ccdc66, Rgs11, Mfrp, Mir124a-1, Slc24a1, Nxnl2, Cep290, Mir124a-1hg, Pcare, Nrl, Vldlr, Kcnv2, Sag
